# DNA-dependent protein kinase-DNA ligase 4 complex

Organism: Danio rerio
Source: Gene Ontology annotations
Aspect: cellular component
Evidence codes: IBA biological aspect of ancestor; IEA electronic annotation

A large protein complex which is involved in the repair of DNA double-strand breaks and, in mammals, V(D)J recombination events. It consists of the DNA-dependent protein kinase catalytic subunit (DNA-PKcs), the DNA end-binding heterodimer Ku, the nuclear phosphoprotein XRCC4 or a homolog thereof, and DNA ligase IV.

Genes annotated directly (1):
- xrcc4 (X-ray repair complementing 4): part of, IBA; IEA

Identifier: GO:0005958
Parent terms: is a nonhomologous end joining complex; is a nuclear protein-containing complex
